# HT1376 URINARY TRACT TenPx13

Organism: Homo sapiens
Source: Enrichr library CCLE Proteomics 2020
Set type: proteins with high abundance in a cell line or tissue by mass spectrometry
Resource: https://portals.broadinstitute.org/ccle

Genes (702):
A2ML1, ABAT, ABCF1, ABCG2, ABHD13, ABHD17B, ABHD2, ABHD6, ABTB2, ACKR2, ACP2, ACSL6, ADAM8, ADAMTSL4, ADIRF, AHDC1, ALDH1L1, ALPK1, ALS2CL, AMFR, AMOT, AMOTL1, AMPD1, ANGPTL4, ANK1,
ANKRD10, ANKRD13A, ANKRD35, ANXA1, ANXA8, AP1AR, AP1S1, APEX2, APOBEC3A, APOBEC3B, APOBEC3F, APOL3, AQP3, ARAP2, ARFIP2, ARHGAP28, ARHGEF37, ARHGEF38, ARHGEF39, ARHGEF4, ARMC5, ARNT, ARVCF, ASAP3, ASB3,
ATF3, ATG7, ATP10A, ATP5F1E, ATP8B3, BBOX1, BBS7, BBX, BCAR3, BFAR, BLTP3B, BMAL1, BMPR1A, BNIP2, BRI3BP, BSG, BTBD8, BUD13, BZW2, C11orf52, C18ORF21, C19orf53, C1D, C1orf21, C1orf210,
C1QTNF6, CAMSAP2, CAP1, CAPN6, CARHSP1, CASTOR1, CCDC144A, CCDC149, CCDC60, CCDC61, CCNA2, CCNQ, CCP110, CD177, CD59, CDC20, CDC42, CDC42SE1, CDK2, CDKAL1, CDYL2, CEBPD, CELSR2, CENPB, CENPI,
CENPO, CENPQ, CENPW, CEP104, CEP83, CEP89, CFAP45, CHID1, CHST7, CHTOP, CKAP2, CKAP2L, CKMT1A, CKMT2, CLDN1, CMTR1, CNN3, CNTRL, COL14A1, COL17A1, COL4A6, COL7A1, COMT, COQ10B, CPPED1,
CRIPT, CRNKL1, CROT, CSNK1A1, CSNK1E, CT45A5, CTAG1A, CTPS1, CUL4A, CXXC1, CYB5R1, CYB5R4, CYP2J2, CYRIA, CYTIP, DAPP1, DBX1, DCAF12, DCAF16, DCUN1D1, DCUN1D2, DDX19A, DEK, DENND2B, DENR,
DEPDC7, DGKA, DGKB, DGUOK, DHX16, DHX58, DIAPH3, DIP2B, DISP2, DMD, DMKN, DOCK3, DPH7, DR1, DRAP1, DTX3L, DUSP16, DUSP9, EEIG1, EFEMP1, EIF2AK2, EIF2AK4, EIF2B1, EIF4E3, EIF4G2,
ELOF1, ELOVL1, ELOVL7, EMC1, EMC3, EPSTI1, ERAP1, ERCC5, ERCC6, EXOC2, FAM110C, FAM111A, FAM9C, FANCA, FANCF, FANCG, FAT2, FBLN7, FBN1, FBN2, FBXL8, FBXO3, FBXO5, FCHSD1, FEM1B,
FGD5, FGFBP1, FGFR2, FHIP1B, FHL1, FIGNL1, FMR1, FPGT, FRMD4A, FRMPD1, FRYL, FUT1, GABPB1, GABPB2, GAGE2A, GAGE3, GATA3, GBP3, GCFC2, GINM1, GIT2, GJB3, GLB1L3, GLCCI1, GLMN,
GNAQ, GNB1L, GNL1, GPATCH3, GPRASP1, GRAMD2B, GRHL1, GRTP1, GTF2B, GTF2IRD2B, GTF3C2, GTSF1, H1-0, H1-10, H1-2, H1-4, H1-5, H2AC21, H2AX, H2AZ2, H2BC11, H3-3A, H3C1, HABP4, HBEGF,
HECA, HELZ2, HERC3, HERC5, HERC6, HIP1R, HLA-G, HMGN2, HMGN4, HNRNPD, HNRNPU, HSD3B7, HSPBAP1, IER5, IFFO1, IFI44, IFI44L, IFI6, IFIH1, IFIT5, IFITM3, IGSF9, IKBKB, IL4R, IMPA2,
INTS6L, IQCB1, IRAK2, IRF1, IRF6, IRF7, IRX2, JAGN1, JPH2, JPH3, JRK, KBTBD4, KBTBD7, KCTD8, KDELR1, KDM2A, KICS2, KIF2C, KLF12, KLF4, KLHDC10, KLHDC3, KLHDC8B, KLHL22, KLK5,
KLK7, KPNA6, LAMB4, LAT, LCMT1, LDLRAD3, LIMA1, LIMK2, LIN28B, LRP4, LRRC14, LRRC42, LRRCC1, LTBP1, MACIR, MAD2L1BP, MADD, MAFK, MAGEA2, MAGEA9, MAOA, MAP3K3, MAP3K9, MAP7D3, MAPK3,
MAPKAPK5, MARK1, MARVELD1, MAST4, MATN2, MAZ, MB21D2, MDC1, METTL4, MFF, MICAL2, MICALL1, MID2, MIDN, MIEF2, MINK1, MKNK1, MLH3, MMS22L, MOB3C, MORF4L2, MOSPD3, MOV10, MOXD1, MPZL2,
MRPL41, MRPL9, MSANTD2, MT-ATP6, MT-ATP8, MTCL2, MTF1, MTSS2, MTX3, MX1, MX2, MYCL, MYD88, MYOC, NAA11, NAA40, NAV1, NAV2, NDFIP2, NDOR1, NEDD4, NEDD9, NFAT5, NFYA, NGFR,
NIPAL3, NMT1, NOL12, NOXA1, NR1D1, NR2C2, NR3C2, NRK, NRM, NUF2, NUP160, NUP210, NUP85, NYNRIN, OAS1, OAS2, OAS3, OGFRL1, OGT, OLFM4, OLR1, OSBP2, OSBPL10, OSCP1, OTOA,
OTUD1, OXSR1, P2RY2, PACSIN3, PAGE5, PAK6, PAQR7, PARP10, PARP12, PARP14, PAX6, PCDH1, PCP4, PCP4L1, PDLIM5, PGBD3, PGGHG, PI3, PIGK, PISD, PKHD1L1, PKP1, PLA2G6, PLCL2, PLCXD3,
PLEKHF1, PLEKHH3, PLIN2, PLIN4, PLK2, PLLP, PLXNA2, PNMA5, POC1A, POLI, PPCS, PPIP5K2, PPP1R14C, PPP2R3A, PRIMPOL, PRPS1, PRSS3, PSMA1, PSMA4, PSMA6, PSMB6, PTAR1, PTBP1, PTGS1, PTPN2,
PTPN3, RAB10, RAB1C, RAB31, RAB35, RAB36, RAB6C, RAB7B, RACGAP1, RAD17, RAD21, RAD51, RAF1, RAPGEF1, RARG, RASA4, RASGRP2, RASSF6, RBCK1, RBL1, RBM26, RBM38, RBMX2, RCC2, RCSD1,
RELL1, RET, RFC3, RFC4, RFX2, RGL3, RHOU, RIN1, RIN2, RMI1, RMI2, RNF145, RNF26, RNF4, RNH1, ROBO1, RP2, RPL10A, RPL11, RPL14, RPL19, RPL24, RPL27A, RPL31, RPL36AL,
RPL37, RPL7, RPP14, RPS14, RPS16, RPS17, RPS18, RPS19, RPS20, RPS23, RPS29, RPS6, RPS6KA4, RPS7, RRAD, RRAGA, RUBCN, RXRA, RXRG, SACK1B, SAGE1, SAMD9, SAMD9L, SAP30L, SBSN,
SCAMP1, SCARA3, SCIN, SCUBE2, SEC23B, SEMA3F, SEMA5A, SERPINB2, SERPINE1, SETDB1, SGCE, SGIP1, SH3GLB2, SH3TC1, SH3YL1, SIGLEC6, SKP2, SLAIN2, SLC11A2, SLC12A8, SLC16A1, SLC16A2, SLC22A23, SLC25A28, SLC25A5,
SLC2A5, SLC37A2, SLC46A1, SLC52A2, SLC5A1, SLC5A6, SLC6A9, SLF1, SLITRK6, SMAGP, SMARCA1, SMC1A, SMC3, SMIM13, SNX29, SOCS6, SOWAHB, SOX12, SOX15, SP100, SP110, SPIN4, SPRR1A, SPRR1B, SPRR2D,
SPRR3, SPTLC3, SPX, SSX1, STAG2, STARD5, STAT1, STK24, STK3, STX16, SUN2, SUPT3H, SVBP, SYTL4, SZT2, TCEAL5, TCEAL8, TCEANC2, TCP11L1, TCP11L2, TEAD1, TEAD3, TESK2, TET3, TEX10,
TFDP1, TGFBR3, THSD1, TIGD2, TIMP3, TLE2, TMEM132B, TMEM186, TMEM219, TMEM258, TMEM40, TMEM43, TNFAIP3, TNFAIP8, TNFRSF10C, TNFRSF11B, TNIP2, TOE1, TOP3A, TP63, TPP2, TPPP3, TPST2, TRAF2, TRAF3IP2,
TRANK1, TREX1, TRIM21, TRIM22, TRIM26, TRIM29, TRIM44, TRIM6-TRIM34, TRIM62, TRIM68, TRPM6, TSEN15, TTC14, TTC9C, TTK, TUBD1, TUBG2, TUBGCP3, TUBGCP5, TUT7, UBE2E1, UPK1B, UPK2, UPK3B, UPK3BL1,
USP1, USP18, USP20, USP37, USP53, UTP3, VCF1, VCX3B, VGLL1, VPS29, VPS45, VTA1, WDR5B, WEE1, WFS1, WHR1, WNT10A, WNT7A, XAF1, XDH, XK, XPC, XPO6, XYLT1, YY1AP1,
ZBED5, ZBTB24, ZBTB8A, ZC3HAV1, ZCCHC3, ZDHHC23, ZDHHC3, ZDHHC8, ZFC3H1, ZNF16, ZNF189, ZNF251, ZNF337, ZNF354A, ZNF395, ZNF513, ZNF525, ZNF544, ZNF600, ZNF616, ZNF687, ZNF691, ZNF709, ZNF746, ZNF841,
ZSCAN25, ZSCAN26
